Organism: Homo sapiens
Source: miEAA, miRWalk GO mature

microRNAs (5):
- hsa-miR-155-5p
- hsa-miR-193b-3p
- hsa-miR-335-5p
- hsa-miR-877-3p
- hsa-miR-98-5p

microRNA set: GO0018095 protein polyglutamylation
